Cell type: Lymphocyte, Lung
Species: Mus musculus
Database: CellMarker 2.0
Cell Ontology: CL:0000542
Papers: Single cell RNA analysis identifies cellular heterogeneity and adaptive responses of the lung at birth. Nature communications 2019 (PMID 30604742) | Pulmonary Group 2 Innate Lymphoid Cell Phenotype Is Context Specific: Determining the Effect of Strain, Location, and Stimuli. Frontiers in immunology 2020 (PMID 32038635) | Single-cell transcriptomic analysis reveals the immune landscape of lung in steroid-resistant asthma exacerbation. Proceedings of the National Academy of Sciences of the United States of America 2021 (PMID 33397719) | Generation of Pulmonary Endothelial Progenitor Cells for Cell-based Therapy Using Interspecies Mouse-Rat Chimeras. American journal of respiratory and critical care medicine 2021 (PMID 33705684) | A Bayesian inference transcription factor activity model for the analysis of single-cell transcriptomes. Genome research 2021 (PMID 34193535) | Angiotensin II enhances group 2 innate lymphoid cell responses via AT1a during airway inflammation. The Journal of experimental medicine 2022 (PMID 35044462) | Coal dust exposure triggers heterogeneity of transcriptional profiles in mouse pneumoconiosis and Vitamin D remedies. Particle and fibre toxicology 2022 (PMID 35057792)
Tissue: Lung
Condition: normal

Marker genes (23):
- TCRγδ: experiment (PMID 32038635)
- Klrg1 (killer cell lectin-like receptor subfamily G, member 1): experiment (PMID 35044462)
- Itgam (integrin alpha M): experiment (PMID 32038635)
- Cd5 (CD5 antigen): experiment (PMID 32038635)
- Cd3g (CD3 antigen, gamma polypeptide): experiment (PMID 30604742)
- TCRβ: experiment (PMID 32038635)
- Cd79a (CD79A antigen (immunoglobulin-associated alpha)): experiment (PMID 35057792)
- Thy1 (thymus cell antigen 1, theta): experiment (PMID 33705684)
- Tal1 (T cell acute lymphocytic leukemia 1): experiment (PMID 34193535)
- Ly76 (lymphocyte antigen 76): experiment (PMID 32038635)
- GR-1: experiment (PMID 32038635)
- Cd8a (CD8 subunit alpha): experiment (PMID 33397719)
- FCεR1: experiment (PMID 32038635)
- Cd19 (CD19 antigen): experiment (PMID 32038635, 33397719, 35057792)
- Il1rl1 (interleukin 1 receptor-like 1): experiment (PMID 35044462)
- Cd3e (CD3 antigen, epsilon polypeptide): reported as CD3; experiment (PMID 33397719)
- Spi1 (Spi-1 proto-oncogene): experiment (PMID 30604742)
- Prox1 (prospero homeobox 1): experiment (PMID 33705684)
- Itgax (integrin alpha X): experiment (PMID 32038635)
- Adgre1 (adhesion G protein-coupled receptor E1): reported as F4/80; experiment (PMID 32038635)
- Trbc2 (T cell receptor beta, constant 2): experiment (PMID 35057792)
- Cd4 (CD4 antigen): experiment (PMID 33397719)
- Ptprc (protein tyrosine phosphatase receptor type C): experiment (PMID 30604742)
